Organism: Bos taurus
Source: Gene Ontology annotations
Aspect: molecular function
Evidence codes: IBA biological aspect of ancestor; IEA electronic annotation

Genes annotated directly (2):
- GUCA2B: enables, IEA; IBA
- GUCA2A: enables, IEA; IBA

Further genes annotated to more specific terms (3):
GUCA1A, GUCA1B, NCS1

GO term: guanylate cyclase activator activity
Binds to and increases the activity of guanylate cyclase.
Identifier: GO:0030250
Parent terms: is a cyclase activator activity; is a guanylate cyclase regulator activity
Child terms with annotated genes: calcium sensitive guanylate cyclase activator activity (3)
